N4-SULFANILYLANILAMIDE
Homo sapiens, Probes & Drugs

Targets (7):
- 1272966: biochemical pActivity 7.08
- CA1 (carbonic anhydrase 1): biochemical pActivity 6.79
- CA13 (carbonic anhydrase 13): biochemical pActivity 8.62
- CA2 (carbonic anhydrase 2): biochemical pActivity 7.34
- CA4 (carbonic anhydrase 4): biochemical pActivity 7.3
- CA9 (carbonic anhydrase 9): biochemical pActivity 7.47
- HTT (huntingtin): biochemical pActivity 5.9
